Organism: Homo sapiens
Source: Harmonizome dataset GeneRIF Biological Term Annotations
Set type: biological term
Association: gene-biological term associations from literature-supported statements describing functions of genes
Measurement: association by literature curation

Genes (8):
- MLH1 (mutL homolog 1)
- OLR1 (oxidized low density lipoprotein receptor 1)
- CFTR (CF transmembrane conductance regulator)
- HLCS (holocarboxylase synthetase)
- BRAF (B-Raf proto-oncogene, serine/threonine kinase)
- FGFR3 (fibroblast growth factor receptor 3)
- AXIN2 (axin 2)
- PDIA3 (protein disulfide isomerase family A member 3)

Gene set: tthe
